Cancer stem cell, Breast, Ductal Breast Carcinoma
Homo sapiens, CellMarker 2.0

Papers: Gli1 is a potential cancer stem cell marker and predicts poor prognosis in ductal breast carcinoma. Human pathology 2017 (PMID 28965964)
Tissue: Breast
Condition: Ductal Breast Carcinoma

Marker genes (1):
- GLI1 (GLI family zinc finger 1): experiment (PMID 28965964)
